Organism: Homo sapiens
Source: Probes & Drugs

Targets (25):
- GHSR (growth hormone secretagogue receptor): biochemical pActivity 4.52
- ADRA1D (adrenoceptor alpha 1D): biochemical pActivity 6.66
- SLC6A4 (solute carrier family 6 member 4): biochemical pActivity 4.92
- CYP2D6 (cytochrome P450 family 2 subfamily D member 6 (gene/pseudogene)): biochemical pActivity 6.35
- DRD4 (dopamine receptor D4): antagonist; biochemical pActivity 6.5
- NFKB1 (nuclear factor kappa B subunit 1): biochemical pActivity 6.95
- PMP22 (peripheral myelin protein 22): biochemical pActivity 4.57
- CYP1A2 (cytochrome P450 family 1 subfamily A member 2): biochemical pActivity 5.5
- KCNH2 (potassium voltage-gated channel subfamily H member 2): biochemical pActivity 4.72
- CHRM1 (cholinergic receptor muscarinic 1): biochemical pActivity 4.95
- ADRA1A (adrenoceptor alpha 1A): antagonist; biochemical pActivity 6.1; cellular pActivity 4.64
- LMNA (lamin A/C): biochemical pActivity 4.6
- CYP3A4 (cytochrome P450 family 3 subfamily A member 4): biochemical pActivity 5.25
- HTR2B (5-hydroxytryptamine receptor 2B): antagonist; biochemical pActivity 5.9; cellular pActivity 5.64
- HTR1A (5-hydroxytryptamine receptor 1A): agonist, partial agonist; biochemical pActivity 6.4; cellular pActivity 4.7
- ADRA2B (adrenoceptor alpha 2B): biochemical pActivity 5.0
- MEN1 (menin 1): biochemical pActivity 4.35
- SLC6A2 (solute carrier family 6 member 2): biochemical pActivity 4.75
- DRD2 (dopamine receptor D2): agonist, partial agonist; biochemical pActivity 6.85
- CYP2C19 (cytochrome P450 family 2 subfamily C member 19): biochemical pActivity 5.95
- ADRA2A (adrenoceptor alpha 2A): antagonist; biochemical pActivity 7.1; cellular pActivity 7.23
- ADRA2C (adrenoceptor alpha 2C): antagonist; biochemical pActivity 7.2
- KMT2A (lysine methyltransferase 2A): biochemical pActivity 4.35
- DRD3 (dopamine receptor D3): agonist, partial agonist; biochemical pActivity 6.6
- ADRA1B (adrenoceptor alpha 1B): biochemical pActivity 5.21

Compound: PIRIBEDIL
